# histone H4 acetyltransferase activity

Organism: Drosophila melanogaster
Source: Gene Ontology annotations
Aspect: molecular function
Evidence codes: IBA biological aspect of ancestor; IDA direct assay; IEA electronic annotation; NAS non-traceable author statement

Catalysis of the reaction: acetyl-CoA + histone H4 = CoA + acetyl-histone H4.

Genes annotated directly (6):
- Atac2 (Ada2a-containing complex component 2): enables, IDA PMID:18327268
- chm (chameau): enables, IDA PMID:16391236; IBA
- Naa40 (N(alpha)-acetyltransferase 40): enables, IEA; IBA
- Taf1 (TBP-associated factor 1): enables, IDA PMID:8980232
- Gcn5 (Gcn5 acetyltransferase): enables, IDA PMID:18327268
- Hat1 (Histone acetyltransferase 1): enables, IDA PMID:26586808; IBA

Complexes and other annotated entities (1):
- NuA4 histone acetyltransferase complex: enables, NAS PMID:32432549

Further genes annotated to more specific terms (3):
- CG1894 (uncharacterized protein)
- mof (males absent on the first)
- Tip60 (Tat interactive protein 60kDa)

Identifier: GO:0010485
Synonyms: H4 histone acetylase activity; H4 histone acetyltransferase activity
Parent terms: is a histone acetyltransferase activity
Child terms with annotated genes: histone H4K16 acetyltransferase activity (3)
